# KRT33B

Organism: Homo sapiens
Source: Harmonizome dataset Pathway Commons Protein-Protein Interactions
Set type: interacting protein
Association: protein-protein associations from low-throughput or high-throughput protein-protein interaction data
Measurement: association by data aggregation

keratin 33B, type I. This gene encodes a member of the keratin gene family. This gene is one of multiple type I hair keratin genes that are clustered in a region of chromosome 17q12-q21 and have the same direction of transcription. As a type I hair keratin, the encoded protein is an acidic protein which heterodimerizes with type II keratins to form hair and nails. There are two isoforms of this protein, encoded by two separate genes, keratin 33A and keratin 33B. [provided by RefSeq, May 2012] (NCBI Entrez Gene Database, 3884)

Genes (599):
RRP1, PRDX4, LIN7A, KRT36, NMD3, CUL3, HSPA5, ECH1, CALML3, DSG1, MCM5, PHB1, PSMC4, PDCD6, DYNC1LI1, SNRNP27, LSM12, RO60, RPS25, S100A8, ATG4B, CCT2, RPL14, HSP90AA1, DDX5,
EFTUD2, RPS19, FUS, HRNR, RPL4, GRPEL1, C18orf32, SERBP1, RPS17, STRAP, RPS8, SNRPD3, RPL18, SDHA, RFC2, PPIH, WBP2, TSLIG3A, HSPD1, RPL10, HSPA7, CAPZA1, ZCCHC8, CALM1, HADHB,
NAA38, KRT9, KRT85, HNRNPUL1, CANX, PLOD1, DDX3X, KRT2, EEF1A1, PRPH, PRKDC, KRT10, BCL10, ATG16L1, HSPH1, NIPSNAP2, HADHA, HSP90AA2P, H2AC4, R3HCC1, SUGP2, SNRPE, G3BP2, SMARCA4, ATG2B,
LGALS3BP, IPO5, KRT80, PPP1CC, NBR1, MTPN, CAPZB, ANKFY1, SF3B4, AGL, TIAL1, CDC5L, RPL21, DDX1, RAE1, SYNCRIP, FXR2, H1-2, EEF1B2, ELAVL1, SEC24C, HNRNPA3, CTSA, PRDX1, SEC23A,
GYS2, YWHAE, H2BC21, HNRNPC, RECQL4, MARS1, GFAP, HNRNPU, ALDOA, RPL13A, CTPS1, PPP2CB, RBBP4, HSPA1B, ALB, GTF3C3, MYBBP1A, PPIA, KRT6C, MCCC1, CSTF1, DAZAP1, CPSF6, NEK9, GDI1,
FTSJ3, RPS9, MATR3, TRAP1, TIA1, SNRNP200, SGO2, RAB5C, STIP1, PCMT1, RCN2, YBX1, FLNC, KRT13, DNAJA1, RBM7, MAP7, ATG7, CHTOP, PGAM2, PHGDH, CCT8, RPS16, ARG1, SNRPD1,
GAPDH, RPL27, PKM, RANBP6, TMPO, SNRPB, HNRNPA2B1, RAB1A, TMC1, HYOU1, ATP5MK, RPL23, LARP1, LYAR, ANXA2, STBD1, XRCC5, SNRPD2, RTRAF, MDH2, MPP2, GRB2, PDIA3, RAB11FIP5, SPTBN1,
MTREX, SRSF2, PACS1, NPM1, THOC6, OGT, DDX24, PUF60, JUP, GLA, KRT6A, RPL31, HSD17B10, PABPC4, ATXN2L, GYS1, SQSTM1, EBNA1BP2, STRBP, EXOSC3, HNRNPK, PLRG1, RPS23, UBA5, KRT31,
WDFY3, PRPF4, CCT5, HSP90AB1, HNRNPR, EEF1A2, RPS3, KRT1, TOP1, PYGL, PRPF19, DDX6, SMC1A, TUT4, HACD3, ZNF638, GPC6, EPRS1, LSM4, DHX15, WDR45, GABARAP, GM2A, PPP2R2B, KRT6B,
LSM2, DDX17, HNRNPA0, HNRNPF, RPLP1, RFC1, ANK2, ALDH3A2, PEBP1, PRPF38B, GABARAPL2, KRT34, HNRNPAB, WDR77, TUT1, SNRPC, RPS2, RPL24, HSPA9, C1QBP, RBM34, S100A9, SPTAN1, RPL17, SRSF7,
PRPF3, XRN2, CKB, RANBP2, SNRPF, RPL30, PTBP1, POLR2E, TFG, EEF1G, TRIM45, LSM6, RPL15, KRT81, CDCA4, HSP90B1, CDSN, TBC1D2B, KRT75, RPTN, PCCA, TUBA1B, PLOD3, RPL10L, DPF2,
PSD4, GDI2, TRA2A, XRCC6, CALR, RPL28, KARS1, NAP1L4, KRT76, AHSA1, TUFM, FTO, CCT7, U2AF1, DUT, ACTBL2, TUBB1, TARDBP, PRMT1, ZC3HAV1, NOM1, TSR2, H1-10, RPS5, RPL7,
AAMP, AGO1, PABPN1, ILF3, RBMXL2, ACAT1, RPS4X, HSPA6, ILF2, RPL22, RFC4, ACACA, RBM4B, RPL34, GYG1, NUFIP2, NOP2, NUCLEOLIN, HNRNPM, CLPB, PFN1, NUDT1, PSMD11, U2AF2, RPS7,
SELENBP1, FABP4, HNRNPH3, HCFC2, GPC4, RPL23A, ACTA2, PURA, ATP6V1G2, RPLP2, HNRNPD, HNRNPL, PRPF31, EFHD1, RPS10, DGAT2L7P, MRPL12, SRSF11, P4HB, NUP88, KRT77, PAICS, RPL13, DHX30, WDR5,
KEAP1, IRS4, SRSF10, LRRC15, IRGQ, FLG2, ATG2A, BAG5, RPS18, IGF2BP3, OAT, H4C6, RAB24, ATG3, RPL11, SNRPG, SRSF5, RB1CC1, PHB2, PLEKHJ1, RPS11, DOK7, ICA1, GNAI3, PFN2,
PWP1, MIF, SERTAD4, HSPA4L, MCCC2, SKA2, PCCB, FAU, TGM1, PRSS1, CCT4, PKP1, SNRNP70, KDM1A, EIF2AK2, RNF40, KHSRP, BAG2, TRIM21, IQGAP1, G3BP1, EIF3I, SLC25A3, LANCL1, SMC4,
KRT5, TUBB, CKAP4, KRT16, WDR82, DNAJB1, YWHAZ, RPL8, RPL12, YWHAG, SERPINB3, RPL7A, RPS6, GMPPA, SNRPA, UBA52, SEC23B, HSPBP1, AURKA, HNRNPH2, CLTCL1, TTC4, MAP1B, DDX21, RPL6,
HNRNPDL, NPEPPS, EPS15, VSIG8, GUCY2F, PRDX6, RBM28, OTUD4, FNIP1, DSP, NDUFAF3, NAP1L1, PPP3CB, NIPSNAP1, TUBA1A, SMARCC1, SLC25A5, H2BC13, DSG4, DHX36, SSB, TUBA4A, MYH4, WDR62, RPS20,
DOK1, SEC61B, IMPDH2, ATP5F1B, GTPBP4, SRSF1, MOG, UBC, GARS1, DNAJC10, RPL36, SKA3, MRPS27, RPL10A, PSPC1, MYH2, DHX9, RPLP0, CARM1, MYL6, DNAAF4, LUC7L2, AGO2, HSPA1L, PDIA6,
SKA1, DLST, ADSL, DCD, AAK1, RCBTB1, NOC3L, PRPF40A, KRT35, CLTC, NUP210, KRT14, TRIM28, JUN, UNC80, PC, SRSF3, RBM25, PPP2R1B, RPF2, PDXK, AZGP1, TMEM160, SFPQ, YBX3,
ACTB, GALK1, H1-4, SSR4, KRT8, GSTP1, PRDX3, TUBB4B, MEPCE, KYAT3, PPP4C, TAF15, NCOA7, CCT6A, RPS15A, GPI, KRT71, RPS14, HNRNPA1, TGM3, PRDX2, S100A7, KRT32, MTDH, RPS24,
MOV10, ENO1, NEDD4, PPP2CA, RPL35A, DAP3, TNRC6B, PRKAA1, GRWD1, RPS27L, CAD, HCFC1, PRPF6, TCP1, NCBP1, CCT3, EIF4A1, TUBA1C, SLC25A12, RBM39, EWSR1, YAE1, NUDT21, PRKCI, KRT3,
RPL3, KRT24, VIM, LGALS7B, HSPE1, HSPA4, MYCBP, NSF, GPHN, CSTA, TTBK2, SMARCC2, PAIP2, EEF2, ALYREF, PABPC1, RAN, SERPINH1, SUPT5H, BCL2L2-PABPN1, KPNB1, PPP2R1A, SSBP1, CDC42, SMARCB1,
ENO2, SIK2, MKI67, RTCB, SRSF4, NFKB1, TXN, FLCN, HSPA8, ATP5F1A, KRT27, ACACB, RPL19, KRT78, RSL1D1, KRT82, RPL5, IGF2BP1, USP15, TBC1D15, HSPB1, SPTLC2, HNRNPH1, RPS13

Link: http://www.ncbi.nlm.nih.gov/gene/3884
